Transcription factor: FOXD4L4 (forkhead box D4 like 4)
Species: Homo sapiens
Database: ChEA3 tissue library, liver
Content: genes co-expressed with the factor in samples of this tissue

Co-expressed genes (300):
RP11-93I21.2, PSMD4P1, DUX4L37, MTCO3P31, RP11-216N21.1, CTC-278L1.1, FAR2P3, OR9A3P, RP11-393K19.1, MTATP6P31, TBC1D3P7, POTEB, RPL12P39, EEF1DP8, GM2AP1, PRDX2P1, GGT8P, CCND3P2, SALL4P5, ACTL7B, RPL31P59, GPR151, RP11-96J19.4, NOX3, RP11-359B20.1,
PGAM4P2, RP11-1217F2.20, HNRNPA1P17, MTCO2P31, RP11-126F18.2, RP11-244F12.1, TMEM114, ECM1P2, SLX9P3, RP11-629P16.1, SLC25A5P9, KRTAP26-1, OR11G2, TUBB8P8, MTND4P2, BDP1P, OR2AJ1, CYCSP8, RP11-228G3.1, OR8S21P, TXNP1, RP11-321E2.6, PRELID3BP8, MTCYBP20, RP11-429P7.1,
MTND6P20, RP11-101B14.4, OR6C5P, PNPT1P2, RP5-1053E7.2, VN1R79P, RP11-1114A5.6, TRBV21OR9-2, RP11-59E19.3, YME1L1P1, FABP3P2, OR51N1P, RP11-162D9.1, RP11-803A13.1, RP11-598F17.2, RP11-529A4.15, MTND4LP2, RPS27P5, SIGLEC28P, SDAD1P3, RP11-723C11.2, OR4D5, SLC66A2P1, SLC9A3P2, C1orf87,
AC096553.5, BIRC8, PSAT1P4, IMMP1LP2, BCAR1P1, RP11-429O2.1, OR5A1, CTC-360J11.7, MSANTD2P1, U66059.29, RFPL4AP3, RP11-399D15.1, RP11-651J20.1, EEF1DP6, BCRP5, EIF1P2, IL36A, DPPA5P1, FABP5P10, TAAR9, RP11-313I2.8, RPL23P11, OR4U1P, UBE2CP4, GRAMD4P2,
VN1R74P, RAP1BP1, MTND3P13, HMGN2P13, MTND3P10, AC092628.3, RP11-60C6.3, PPIAP27, RP11-72M10.7, NXPE2, AF121897.4, RP11-707M1.1, NEUROG1, PSMD12P1, VDAC2P1, HNRNPKP5, DEFB108B, RP11-195C7.2, OR10AD1, RP11-737G21.1, SLC7A15P, RP11-959F10.4, CTD-2315A10.2, RP1-140K8.3, OR4K2,
RP11-446H18.1, RP11-96K14.1, NF1P9, DUX4L50, AIFM1P1, MRPL45P1, RP11-748H22.1, RP11-1277H1.3, NMBR, CENPIP1, MRPL2P1, NDUFS5P5, RP11-573G6.2, RPSAP43, CNGA4, TRBV20OR9-2, RP11-439A17.5, NDUFA5P10, AC098614.1, RP1-69B13.2, RP11-66N5.2, OR6S1, CFL1P8, NF1P2, RP11-458F8.3,
TARDBPP2, IGHV3OR16-6, RP11-321A17.3, RP11-557F20.2, MTATP6P27, PGBD4P8, CUL1P1, IGLJCOR18, RP11-702C7.1, H2BC1, RP11-216L13.16, SEPTIN14P1, RP11-435P24.2, CYCSP1, RPL23AP73, RPP40P1, AC104651.2, RPSAP40, RPS10P18, RP11-140C5.3, RPS20P23, CTD-2313N18.8, RP11-389O22.5, RP13-977E11.1, RP4-576H24.2,
PRSS59P, KRTAP11-1, MTND2P23, RP11-406H23.5, OVCH1, CELA1, TLK1P1, CYP2W1, MTND3P2, RP3-477M7.6, LYPLA1P3, ITPR3, CH507-236L23.2, CH507-338C24.2, PSG11, SPAG11B, USP8P1, RP11-123C5.5, CTD-2552B11.3, RP11-247I13.6, SLC25A51P3, AP000648.3, FAM197Y6, DNAH17, WFDC9,
PSG7, HMGN1P18, RPL30P13, RP11-626K17.5, PRAG1, CTD-2528L19.4, VPS35P1, AC079834.1, AL022578.1, RP1-69E11.3, RP11-325K19.2, RP11-697E2.12, AC087499.7, MEP1AP4, SEPTIN9, TMPRSS7, RP11-731C17.1, DPRXP5, AC002553.4, SMPD4P2, H4C7, RP3-450M14.1, RP11-466G12.3, FCF1P3, KIF3C,
CTD-2146O16.1, RPS4XP8, SIGLEC18P, RP11-30P6.1, TRBV26, RP11-597A11.4, AC020983.5, VSTM2B, OR6M1, RP5-891H21.5, SAPCD2, PTMAP3, AC015922.5, RP4-730K3.3, TMPRSS11F, RP11-445N18.3, RP11-147I11.1, OR13D3P, OR9A1P, CABIN1, H2AC1, RP11-104C4.6, POTEA, VAX2, RP11-465I4.3,
OR6R1P, SPMAP1, AKR1B1P6, RP11-344E13.1, NXNP1, BUD13P1, RP11-137N23.1, RP11-19G24.2, H2AC2P, RP11-49E18.1, RPSAP3, RPL30P7, DNAJC5, COQ10BP2, RP4-539M6.18, NMNAT1P5, ARMH2, ASS1P10, ENPP7P5, TUBG1P, FSCN1, RPL17P33, MTND4LP14, TTYH3, ARL6IP1P1,
RP11-8P13.1, NTMT2, CTC-463N11.1, AKNAD1, NUTF2P3, EXOC5P1, PHB1P10, IFNW1, MTCO3P10, CH507-236L23.5, FAM197Y7, RSU1P1, LMNB2, RP11-356I18.1, TRBV25-1, RP13-395E19.2, RP11-262H14.5, DLEU7, RP11-288C17.1, EIF1P6, FTMT, RARRES2P1, TRBV4-3, KLF2P1, RPS2P28
